Gene list: Periodontitis
Species: Homo sapiens
Database: Enrichr library Jensen DISEASES
Set type: genes associated with a disease
Resource: http://diseases.jensenlab.org/

Genes (35):
ACP5, CCL2, CD40LG, CRP, CXCL8, DEFB1, DEFB103A, DEFB103B, DEFB4A, FCGR2A, HSPD1, ICAM1, IFNG, IL10, IL17A, IL1A, IL1B, IL1RN, IL4, IL6, JPH2, MMP13, MMP8, MMP9, NFATC1,
RRAGB, SASS6, TLR2, TLR4, TNF, TNFRSF11A, TNFRSF11B, TNFSF11, TRIM25, VDR
